Organism: Xenopus laevis
Source: Alliance of Genome Resources disease annotations
Evidence codes: IEA electronic annotation

Associated genes (2):
- abhd16a.L (abhydrolase domain containing 16A L homeolog): implicated via orthology, IEA based on ABHD16A (Hsa)
- abhd16a.S (abhydrolase domain containing 16A S homeolog): implicated via orthology, IEA based on ABHD16A (Hsa)

Disease: hereditary spastic paraplegia 86
A hereditary spastic paraplegia characterized by early childhood onset of global developmental delay and early-onset progressive spasticity mainly affecting the lower limbs but also affecting the upper lmbs that has material basis in homozygous or compound heterozygous mutation in the ABHD16A gene on chromosome 6p21.33.
Identifier: DOID:0112342
Synonyms: spastic paraplegia 86 autosomal recessive; SPG86
Parent terms: is a autosomal recessive disease; is a hereditary spastic paraplegia
